# Cpppap

Organism: Caenorhabditis elegans
Source: WormBase anatomy annotations

embryonic cell

Genes expressed here (5):
- attf-4 (AT hook-containing protein attf-4): WBPaper00040986
- egl-5 (Homeobox protein egl-5): WBPaper00040986
- hcp-3 (Histone H3-like centromeric protein hcp-3): uncertain, WBPaper00005281
- pal-1 (Homeobox protein pal-1): WBPaper00004499
- R144.3 (C2H2-type domain-containing protein): WBPaper00040986

Identifier: WBbt:0006395
Parent terms: is a embryonic cell
